Compounds and their targets, Probes & Drugs
Organism: Homo sapiens

PD005724: HAO1 (biochemical pActivity 7.82)
LDH-IN-2: HAO1 (cellular pActivity 5.1)
Haspin-IN-3: HASPIN (biochemical pActivity 7.85)
ML-T7: HAVCR2 (biochemical pActivity 5.14)
TIM-3-IN-2: HAVCR2 (biochemical pActivity 6.21; cellular pActivity 7.72)
TIM-3-IN-1: HAVCR2 (biochemical pActivity 7.16)
iron: HBA1 (activator); HDAC8 (cofactor)
Ferric derisomaltose: HBA1 (binding agent); TFR2 (binding agent); TFRC (binding agent)
Ferrous sulfate anhydrous: HBA1 (binding agent); TFR2 (substrate); TFRC (substrate)
DIMEBUTIC ACID: HBA1 (inducer)
PD005193: HBA1 (inhibitor)
PD005194: HBA1 (inhibitor)
SEBACIC ACID: HBA1 (inhibitor)
osivelotor: HBA1 (inhibitor)
Naphthalene-2,6-dicarboxylic acid: HBA1 (inhibitor); HBB (cross-linking agent; covalent)
PD008531: HBA1 (inhibitor); HBB (cross-linking agent; covalent)
Trimesic Acid: HBA1 (inhibitor); HBB (inhibitor, cross-linking agent; covalent)
DEFERITAZOLE: HBA1 (modulator)
EFAPROXIRAL: HBA1 (negative modulator; drug target); HBB (negative modulator; drug target)
TEROXIRONE: HBB (biochemical pActivity 4.5); REP (covalent; biochemical pActivity 4.52); TP53 (biochemical pActivity 4.8)
DOXIFLURIDINE: HBB (biochemical pActivity 4.64)
valaciclovir: HBB (biochemical pActivity 4.9)
PD194412: HBB (cross-linking agent; covalent)
Bis(3,5-dibromosalicyl)fumarate: HBB (inhibitor, cross-linking agent; covalent)
PD193309: HBB (inhibitor; covalent)
PD194245: HBB (inhibitor; covalent)
TNG961: HBS1L (binding agent)
L-lactic acid: HCAR1 (agonist)
GPR81 agonist 1: HCAR1 (agonist; biochemical pActivity 7.24)
PD017923: HCAR1 (biochemical pActivity 5.16); GPR81 (biochemical pActivity 4.77)
D-lactic acid: HCAR1 (partial agonist)
PD050809: HCAR2 (agonist; biochemical pActivity 5.1)
homonicotinic acid: HCAR2 (agonist; biochemical pActivity 5.3); NAPRT (biochemical pActivity 8.89)
ACIPIMOX: HCAR2 (agonist; biochemical pActivity 5.4; cellular pActivity 5.28)
monomethyl fumarate: HCAR2 (agonist; biochemical pActivity 5.88; cellular pActivity 6.75); KEAP1 (inhibitor; drug target); GAPDH (inhibitor; covalent)
Compound 4a [PMID: 17452318]: HCAR2 (agonist; biochemical pActivity 5.89; cellular pActivity 5.89)
ACIFRAN: HCAR2 (agonist; biochemical pActivity 5.8; cellular pActivity 6.28); HCAR3 (agonist; biochemical pActivity 4.95; cellular pActivity 5.52)
PMID20615702C8f: HCAR2 (agonist; biochemical pActivity 6.41)
Compound 245A: HCAR2 (agonist; biochemical pActivity 7.2)
FCH-2296413: HCAR2 (agonist; biochemical pActivity 7.35; cellular pActivity 6.68)
